Organism: Mus musculus
Source: MSigDB 2026.2.Mm, GO biological process

Members (9):
- Bbs1 (Bardet-Biedl syndrome 1)
- Cabp4 (calcium binding protein 4)
- Cdhr1 (cadherin-related family member 1)
- Cfap418 (cilia and flagella associated protein 418)
- Grk1 (G protein-coupled receptor kinase 1)
- Ift56 (intraflagellar transport 56)
- Mfsd2a (MFSD2 lysolipid transporter A, lysophospholipid)
- Rabl2 (RAB, member RAS oncogene family-like 2)
- Tmem216 (transmembrane protein 216)

Gene set: GOBP_PHOTORECEPTOR_CELL_MORPHOGENESIS
photoreceptor cell morphogenesis
Exact source: GO:0008594
